Gene set: WM793
Species: Homo sapiens
Database: Enrichr library DepMap WG CRISPR Screens Broad CellLines 2019
Set type: genes whose CRISPR knockout reduces the fitness of a cancer cell line
Resource: https://depmap.org/

Genes (336):
AAAS, ABCG1, ABT1, ACACA, ACLY, ACOT12, ACTR5, ADAT3, ADNP, AGO1, AGO2, AHR, AIP, ANKRD11, ANKRD52, ANKS6, APC, ARHGEF5, ARID2, ARID3A, ARMC5, ARMC6, ARNT, ATXN10, BBLN,
BCAN, BCCIP, BICDL2, BOLA2, BORCS8, BPTF, BRAF, BRD2, BRD8, BRPF1, BTF3, C12orf56, C19orf25, C3orf38, CAD, CAMLG, CAND1, CASC3, CCDC12, CCDC137, CCP110, CD2BP2, CDCA3, CDK4, CDS2,
CENPP, CEP135, CEP152, CEP55, CEP97, CHCHD3, CHD1, CHTF18, CIRSR, CKAP2, CLCC1, CMTR2, COP1, COPS9, CPAMD8, CPAP, CRIPT, CTAGE9, CTDNEP1, CTU1, CWC25, CYB5R4, CYFIP1, DAXX, DDA1,
DDN, DDRGK1, DDX19B, DDX31, DDX39B, DERL2, DET1, DHX38, DNAAF5, DNAJA1, DNAJC21, DNM1, DNMT1, DPF2, DPY30, DROSHA, DTD2, DUSP10, EAF1, EGLN1, EIF3J, EIF4E2, ELAVL1, ELMO2, ELOA,
ELOF1, ELOVL1, EPC2, ERBB2, EXOC2, FAAP20, FAM219A, FBXW11, FIG4, FRG1, FSAF1, GABPB1, GATAD2A, GLRX3, GNB2, GNL1, GOLGA6L10, GOLGA6L6, GPATCH1, GPI, GTF2F1, GTF3C3, H2AC18, H2AC7, H2BC15,
H2BC18, H2BC21, H2BC3, HAPLN2, HEATR3, HNRNPA0, HNRNPA2B1, HNRNPUL2, HSD11B1L, IDH3A, IER3IP1, ILK, INO80B, INPP5K, INTS12, IPPK, ISYNA1, ITGAV, ITGB3, JUND, KCTD10, KDM4A, KDSR, KEAP1, KIDINS220,
KIF18B, KIF20A, KIF2C, KPNA6, KRTAP15-1, LAMTOR1, LCMT1, LCN10, LENG1, LEO1, LIMS1, LIN52, LMNA, LRWD1, LSM10, MAPK1, MCM10, MCRS1, MDC1, MDM2, MED24, MED27, MED31, MEX3A, MICOS13,
MIMS1, MPHOSPH6, MSRB1, MTRNR2L1, MXRA7, NAGLU, NBPF15, NEMF, NFATC2IP, NIPBL, NPIPA5, NSMCE4A, NUFIP1, NUP50, NXT1, OR8A1, OSBP, OTX1, OXSM, PABIR1, PAGR1, PALB2, PAPOLA, PARN, PDCD6IP,
PDZK1IP1, PEA15, PFDN4, PGLS, PGP, PGPEP1, PHF23, PIK3CD, PNISR, POC1A, POLR1G, POMP, PPM1G, PPME1, PPP1CC, PPP2R2A, PRAMEF5, PRODH, PRODH2, PRP4K, PSAT1, PSMD9, PTTG1, QKI, RAB18,
RANBP3, RBM18, RBM34, RBSN, RBX1, RELA, REXO2, RFC1, RGPD2, RHEB, RNASEH2A, RNASEH2B, RND1, RNF123, RPIA, RPL13A, RPL22L1, RRAGA, RSU1, SAMD4A, SAP130, SCRT1, SEPHS1, SETD5, SGPP1,
SLBP, SLC1A5, SLC25A22, SLX9, SMARCA4, SMARCA5, SNRPB2, SOCS3, SOX10, SOX5, SOX9, SP2, SPDYE1, SPRING1, SPTSSA, SREK1, STAMBP, SUCO, SUDS3, TAF12, TAF3, TAF6L, TAPT1, TEPSIN, TFAP2C,
TFPT, TIPARP, TIPRL, TMEM167A, TNFRSF12A, TNPO1, TOMM70, TPM4, TRAPPC2L, TRIP12, TRMT6, TUBA3D, TUBD1, TUSC2, TXNDC17, TYMS, UBE2O, UCHL5, UCN, UFC1, UFSP2, UMPS, UPF3A, USE1, USH1G,
USP17L5, UTP6, VAC14, VCPIP1, VKORC1L1, VPS16, VPS37C, VPS45, VPS72, WBP1L, WDR48, WDR83OS, WDR88, WDTC1, XPR1, XRCC1, XTBD1, XYLT2, YIPF5, YPEL1, YWHAZ, ZBTB7A, ZC3H10, ZC3H3, ZC3H7A,
ZC3HC1, ZDHHC7, ZEB2, ZFR, ZKSCAN5, ZNF133, ZNF169, ZNF593, ZNF622, ZNF629, ZZZ3
